Organism: Homo sapiens
Source: Probes & Drugs

Targets (13):
- AHR (aryl hydrocarbon receptor): agonist
- CYP1A2 (cytochrome P450 family 1 subfamily A member 2): biochemical pActivity 4.8
- HIF1A (hypoxia inducible factor 1 subunit alpha): biochemical pActivity 5.6
- LMNA (lamin A/C): biochemical pActivity 5.95
- MAPK1 (mitogen-activated protein kinase 1): biochemical pActivity 5.05
- PPM1B (protein phosphatase, Mg2+/Mn2+ dependent 1B): biochemical pActivity 6.06
- PPP1CA (protein phosphatase 1 catalytic subunit alpha): inhibitor; biochemical pActivity 6.8
- PPP1CC (protein phosphatase 1 catalytic subunit gamma): biochemical pActivity 5.75
- PPP2CA (protein phosphatase 2 catalytic subunit alpha): inhibitor; biochemical pActivity 6.7
- PPP5C (protein phosphatase 5 catalytic subunit): biochemical pActivity 6.22
- PTPN1 (protein tyrosine phosphatase non-receptor type 1): biochemical pActivity 5.44
- RORC (RAR related orphan receptor C): biochemical pActivity 5.3
- TFPI2 (tissue factor pathway inhibitor 2): biochemical pActivity 6.3

Compound: CANTHARIDIN
